abnormal R wave
Mus musculus, Mouse Genome Informatics, Mammalian Phenotype annotations of single-gene genotypes

any anomaly in the R wave which represents ventricular depolarization and corresponds to electrical impulses rather than mechanical ventricular contractions; irregular or multiple R waves may indicate arrhythmia and the shape of the R waves may indicate ventricular problems

Identifier: MP:0011919
Parent terms: is a abnormal heart electrocardiography waveform feature

Genes whose perturbation gives this phenotype (6):
- Ctsl (cathepsin L): Ctsl<tm1Cptr>/Ctsl<tm1Cptr> PMID:11972068
- Dsp (desmoplakin): Dsp<rul>/Dsp<rul> PMID:25659760
- Enkd1 (enkurin domain containing 1): Enkd1<em1Jzho>/Enkd1<em1Jzho> PMID:35301795
- Irx3 (Iroquois related homeobox 3): Irx3<tm1Hui>/Irx3<tm1Hui> PMID:21825130
- Pgap4 (post-GPI attachment to proteins GalNAc transferase 4): Pgap4<em1Osbir>/Pgap4<em1Osbir> PMID:35151686
- Rbm20 (RNA binding motif protein 20): Rbm20<em1Hide>/Rbm20<em1Hide> PMID:33110103
